Organism: Drosophila melanogaster
Source: Gene Ontology annotations
Aspect: biological process
Evidence codes: IC inferred by curator

Genes annotated directly (1):
- Ctr1A (Copper transporter 1A): involved in, IC PMID:17573340

Further genes annotated to more specific terms (1):
ATP7

GO term: plasma membrane copper ion transport
The directed movement of copper ions across the plasma membrane.
Identifier: GO:0015679
Synonyms: plasma membrane copper transport
Parent terms: is a copper ion transmembrane transport
Child terms with annotated genes: copper ion import across plasma membrane (1)
